Organism: Bos taurus
Source: Gene Ontology annotations
Aspect: molecular function
Evidence codes: IEA electronic annotation; ISS sequence or structural similarity

Genes annotated directly (1):
- ACSF3: enables, IEA; ISS

GO term: malonyl-CoA synthetase activity
Catalysis of the reaction: malonate + ATP + coenzyme A = malonyl-CoA + AMP + diphosphate.
Identifier: GO:0090409
Parent terms: is a CoA-ligase activity
